blood vessel diameter maintenance (GO:0097746)
Mus musculus, miEAA, GO Annotations indirect mature

microRNAs (52):
- mmu-let-7b-5p
- mmu-miR-1192
- mmu-miR-1199-5p
- mmu-miR-124-3p
- mmu-miR-129-5p
- mmu-miR-133a-3p
- mmu-miR-136-5p
- mmu-miR-144-3p
- mmu-miR-148a-3p
- mmu-miR-16-1-3p
- mmu-miR-181a-5p
- mmu-miR-182-5p
- mmu-miR-207
- mmu-miR-21a-5p
- mmu-miR-24-3p
- mmu-miR-298-5p
- mmu-miR-3064-5p
- mmu-miR-3065-5p
- mmu-miR-3069-3p
- mmu-miR-3085-3p
- mmu-miR-3095-3p
- mmu-miR-320-3p
- mmu-miR-324-3p
- mmu-miR-329-3p
- mmu-miR-339-3p
- mmu-miR-340-5p
- mmu-miR-3473c
- mmu-miR-362-3p
- mmu-miR-370-3p
- mmu-miR-375-3p
- mmu-miR-378a-3p
- mmu-miR-450b-5p
- mmu-miR-466d-5p
- mmu-miR-466f-3p
- mmu-miR-466i-3p
- mmu-miR-466i-5p
- mmu-miR-466k
- mmu-miR-466l-5p
- mmu-miR-466q
- mmu-miR-467f
- mmu-miR-494-3p
- mmu-miR-495-3p
- mmu-miR-503-3p
- mmu-miR-511-3p
- mmu-miR-541-5p
- mmu-miR-582-5p
- mmu-miR-669c-3p
- mmu-miR-669f-3p
- mmu-miR-672-3p
- mmu-miR-7212-3p
- mmu-miR-8118
- mmu-miR-9-5p
